protein import into mitochondrial intermembrane space
Xenopus laevis, Gene Ontology annotations

The import of proteins from the cytosol across the outer mitochondrial membrane into the intermembrane space.

Identifier: GO:0045041
Synonyms: mitochondrial intermembrane space protein import; protein import into mitochondrial IMS; protein transport into mitochondrial IMS; protein transport into mitochondrial intermembrane space
Parent terms: is a mitochondrial protein import pathway
Child terms with annotated genes: protein import into the intermembrane space via the disulfide relay system (2)
Aspect: biological process
Evidence codes: IEA electronic annotation

Genes annotated directly (2):
- chchd4.L (coiled-coil-helix-coiled-coil-helix domain containing 4 L homeolog): acts upstream of or within, IEA
- chchd4.S (coiled-coil-helix-coiled-coil-helix domain containing 4 S homeolog): acts upstream of or within, IEA
